# hsa-let-7d-5p (part 1 of 4)

Organism: Homo sapiens
Source: DIANA-TarBase v9

Targets supported by CLASH, Chimeric fragments, HITS-CLIP, Luciferase Reporter Assay, PAR-CLIP, qCLASH (1):
- HMGA2 (high mobility group AT-hook 2)

Targets supported by CLASH, HITS-CLIP, PAR-CLIP (2):
MRPL51, PTPN11

Targets supported by CLASH, HITS-CLIP, PAR-CLIP, qCLASH (1):
- CYP2R1 (cytochrome P450 family 2 subfamily R member 1)

Targets supported by Chimeric fragments (4):
- HAND1 (heart and neural crest derivatives expressed 1)
- HOXD10 (homeobox D10)
- SEPTIN6 (septin 6)
- ZNF140 (zinc finger protein 140)

Targets supported by Chimeric fragments, HITS-CLIP (2):
MSL2, FADD

Targets supported by Chimeric fragments, HITS-CLIP, PAR-CLIP (15):
- GRPEL2 (GrpE like 2, mitochondrial)
- GATA6 (GATA binding protein 6)
- CERS2 (ceramide synthase 2)
- KPNA5 (karyopherin subunit alpha 5)
- ACTN4 (actinin alpha 4)
- OXR1 (oxidation resistance 1)
- AKIRIN1 (akirin 1)
- ZDHHC21 (zDHHC palmitoyltransferase 21)
- TRIP12 (thyroid hormone receptor interactor 12)
- CDCA4 (cell division cycle associated 4)
- SKI (SKI proto-oncogene)
- AKAP11 (A-kinase anchoring protein 11)
- SHISA5 (shisa family member 5)
- RIOX1 (ribosomal oxygenase 1)
- ZNF691 (zinc finger protein 691)

Targets supported by Chimeric fragments, HITS-CLIP, PAR-CLIP, qCLASH (4):
ABT1 ADNP CLTC PURA

Targets supported by Chimeric fragments, PAR-CLIP (1):
- FBL (fibrillarin rRNA 2'-O-methyltransferase)

Targets supported by HITS-CLIP (3793):
APPL2, SENP3-EIF4A1, CMKLR2, LRRFIP1, MYOM1, STYXL2, H4C2, NTM, OLIG1, GALNT4, TBC1D4, SCN2B, ENSG00000258465, EMID1, TRIM67, AKIP1, PCDHA8, VCP, AGGF1, KCNE3, CDH4, APRT, GSTZ1, SLC7A2, MAPK8IP1,
RGS5, ENSG00000285404, ZDBF2, CCDC85A, OPALIN, PROM2, GPM6A, DLG2, TMOD3, ENSG00000288711, ENSG00000284431, GMCL2, OGDHL, PYGB, MAPRE2, FAM228A, MTURN, GTF3C3, GPLD1, DGKG, BRD7, THAP12, OSBPL5, HSPA12A, IFNAR1,
CSTF3, WSB2, APOL2, GMPPB, BIVM-ERCC5, DLK2, ENSG00000124593, LYG1, MORF4L2, DMC1, TAGLN3, EDARADD, PTPRR, PNMA8A, ALDH1L2, PHACTR3, ENSG00000197991, CTNNA2, ARHGAP24, N4BP2L1, SMPD1, DTNA, ANXA6, GPX3, ATP10D,
RFX3, ARHGAP6, ZNF839, PLPP6, LRRC8E, MTUS2, KCNIP1, GJA4, NTSR2, KBTBD3, GPR27, PARVG, TPST2, MUC20, RASGRF1, ZFP28, GIMAP1-GIMAP5, TBC1D7, DSTN, EFCAB11, ZNF182, ENSG00000262560, RBKS, CGREF1, SLC2A11,
FARP1, TMEM165, ARHGAP8, STRBP, UNC13D, ZNF358, DOK4, PCDHA10, MAPK9, SLC5A1, PLCXD3, ACVR1C, TMEM44, TCEAL9, RAB11FIP4, TBX4, COL5A1, ENSG00000270149, KLHDC1, SRI, LPAR4, ZNF25, KALRN, SH3PXD2A, RAB8A,
SLC8A3, HBEGF, USP8, MED20, ABTB1, PTN, ATCAY, LSM14B, DCX, FASTKD3, PGM5, ENSG00000267618, RPA2, CTDSP1, BTBD9, SLCO1C1, TRA2B, SMIM48, HSPA1A, NTN4, NCAM1, WDHD1, BHLHE22, ENSG00000289695, C7orf25,
CAMK2N1, SLC60A1, CARTPT, CLIP3, TRPM8, AHCYL2, SMARCB1, YIPF1, TMEM106C, YWHAQ, SYN1, RASEF, PTCHD1, UVSSA, PRR7, ENSG00000285505, RPL22L1, SHISA3, AKAP6, GRM2, NANP, ENSG00000257767, GPHRA, CDYL2, EPB41L5,
CAPNS1, PHF20L1, DFFB, FKBP9, TBC1D22B, DNAJA4, LIMS2, MTNAP1, NGEF, THSD8, SPPL2B, BTBD17, CSRNP1, STYX, RHOV, PARS2, CNR1, DCTPP1, ACAD11, HELQ, KIF14, SMAD1, MIMS2, VAT1L, MEGF6,
CEP128, SCOC, MVP, ID2, LRMDA, HRH2, KLHL22, SLAIN1, ENSG00000261832, ADAMTSL2, JAK2, TOMM40L, CEP41, DHX34, ABCC9, SEPSECS, CHST2, NXPH1, NAP1L3, ENSG00000284776, CYP4F22, REPS1, FBXO21, DDX23, BAMBI,
PIK3C3, TMEM108, SPATA2L, CARD19, MID2, METTL25, ACTG2, TENT5C, ENPP4, MAN2B2, RNPC3, PNLIPRP1, LY6K, GJB1, FGFR1, VWC2L, SLC30A5, EXOSC5, SLC44A5, ENOX2, LRIF1, PPP6R2, CA11, THSD1, NFYA,
AATF, GPR137C, PPP1R3C, NUDT11, ZSCAN32, DCLRE1C, AASS, ENSG00000266076, USP15, OCLN, PPDPF, VEGFC, SNTB1, ENSG00000260342, TRMT1L, C1QTNF3-AMACR, SH3D19, ZNF510, SAAL1, STMN3, LOX, BTBD6, APOL6, PAXIP1, NOTCH2NLC,
PCDH11X, SCN3B, ENSG00000288674, NEGR1, SLITRK6, IGFBP7, SYDE1, MYO16, MAD2L1BP, BCAT1, APLNR, OVCA2, TRIQK, PLAA, LRRC34, SLIT1, PICK1, NELL2, SLC7A10, EPB41L2, PAFAH1B3, CTNNA3, RALGPS1, ANKRD26, ACTBL2,
ELAVL4, PDK1, FUT9, TMED7-TICAM2, MBD4, KCNAB2, ARPC5, FBXL7, SLC15A2, FAM221A, RIOX2, P3R3URF-PIK3R3, ANGPT2, DGKZ, ROBO1, PRDM8, VWC2, WDR17, HFM1, IL1RAPL1, GJA1, CDON, TADA2A, ABCG8, UNC80,
YIPF4, ALKBH6, DPF3, ST6GALNAC5, COL11A1, SNX3, AKT1, SRP54, FBXW4, MTIF2, ARHGEF28, TMEM208, EMB, INTS13, LMOD2, SEPTIN4, ORC2, EDA, HOXC4, MSX2, TMTC2, TCAF1, TANC1, CTR9, LRRTM4,
LIPH, PDE10A, IFT70A, DYNC1I1, ZNF276, ANKRD44, ITPR1, STAG3, SOX6, RNF121, COL1A2, PARP8, DYNC1I2, PLS3, KCNJ3, SYPL1, CTSS, ARHGAP44, OAZ2, UBXN10, ICA1, PHKG1, ZNF860, TC2N, TPK1,
ENSG00000285708, C11orf68, ENSG00000255508, MOCS1, ENSG00000285777, COL13A1, CAMK2N2, ING2, THBS2, SLC1A7, ADPRS, SLITRK1, ACAD10, PPP2R5A, LINGO2, MALL, GRID2, EFNA2, ADAMTS7, TMEM47, ADAMTS9, ARL15, EPHA7, TBC1D1, THOC1,
ITGAL, PCDHGB3, CEP70, ENSG00000268173, FMOD, ASB2, ARVCF, DACH2, GYG2, HLF, TAL1, CDC42BPG, LAP3, LGALS8, ENSG00000288640, MGAT4C, CRYZ, CASQ1, MRPL40, NEDD9, MICA, PGR, RFXAP, POLR2B, ALYREF,
SERPINB6, CTSH, CAMK1D, PLOD2, NOL4, SYT6, TRPM3, TXNDC9, ENSG00000267261, PTPRA, DIABLO, PREP, TMEM200A, DENND6B, PIEZO2, TMEM256-PLSCR3, KAT8, ATRNL1, EXOC3, FER1L6, LBX1, UTS2R, COQ3, NBEAL1, PROK2,
THSD7B, RTL8B, LRPPRC, PCDHGB6, RBM17, SCHIP1, SCCPDH, PDZD7, SOX21, ARID3C, DNAJC30, HYKK, DUSP10, SPATS2L, FARP2, NT5DC3, CEACAM6, DCLK1, KDR, BRINP1, LFNG, MAN1C1, ATP2A1, PCCA, MYCL,
PRG4, CDS1, OSTM1, PRSS16, COL25A1, INTU, DAAM2, MLLT11, TVP23A, TMCC1, ENSG00000283515, PRICKLE1, RNF146, ERC2, DLG4, CCDC141, UCK1, R3HDM2, CHST1, VWF, HSF1, ZNF205, PHKG2, SNCAIP, CHMP5,
COL5A2, ADCYAP1, FANCB, SDAD1, GUCD1, MYO5C, ABHD5, ENSG00000285641, RANBP9, SLC1A4, B3GNT4, PHKA1, GTF2I, CKMT2, ZBTB12, PSMD10, SRRD, CEP76, GATA3, P2RY2, NAV3, GABRG1, LRRC3B, ADAM22, AKR1C1,
DUSP6, SPG21, ST8SIA5, TMEM68, ENSG00000288710, EPHA6, EML2, VEGFA, LSM14A, SLC6A12, MFAP3L, DENND1A, MAP6, FCGBP, HAUS4, PLP1, FAM114A2, POSTN, TWNK, FOXF1, RYR2, USP48, ERMAP, POMGNT2, CORO2B,
RAD1, NSMF, RUNDC3B, PSD2, PSMD5, CIAO1, ESCO1, TFR2, ZNF100, IQGAP2, AKTIP, TXNDC16, MYORG, CLCN6, MAMDC2, ENDOD1, HSD17B11, PDRG1, LBR, TMEM178A, GALNT13, HERC3, DDX28, FAM47E-STBD1, EMILIN1,
SLITRK2, ZMYND19, ADAMTS12, EIF3L, NREP, RNGTT, GTF2H5, ENSG00000273217, ZNF799, PPP1R3D, PDE8B, ENSG00000262526, STK38L, COL17A1, PCDHGA4, TMEFF2, MROH8, POT1, METTL23, NLGN3, BMPR1A, CCDC142, CFTR, PAK1, IGFBP6,
OAS1, CCZ1B, SYT14, C3, SLC17A6, F8, TVP23B, ITIH2, PLS1, SVEP1, CCDC110, GLI3, ENSG00000285635, MT2A, ALPI, CCDC180, SLC34A2, PGM2, ZNF713, IGSF11, ROBO4, KIN, FAM133B, NFXL1, ENSG00000258728,
CYYR1, LMO2, PRMT8, AKR1A1, AP4E1, GDA, TRIM2, ACO1, MGAT3, B3GALT5, SLC4A3, CPAP, KNDC1, RAPGEF4, GC, IPCEF1, PCSK1N, INA, SRXN1, CDC42EP1, ANKRD13A, IL12A, DLGAP3, ALPK2, STAC,
SUSD4, TLNRD1, SLC9A8, SLC35G2, ADSS2, CYP4V2, BAIAP2, NUDT2, MGP, SHC3, WDR74, DHRS7, TTC39A, ALDOC, PDLIM3, FUCA2, LMBR1L, HMOX1, BTAF1, CENPX, EML6, ZNF606, SIRT3, PHF1, CDC14A,
UPF3A, PCDHGA6, APOD, MASP1, HMGB1P1, ABCC2, SDHB, FOXO3B, ARPIN-AP3S2, CPA3, ST8SIA2, PSMG3, MBNL2, UNC5A, ARSD, GPR139, ARHGAP20, SORCS1, B3GALT2, MMP3, CRYZL1, MAD1L1, QSOX2, CDH10, SMC6,
ACTR2, MTX2, PIGY, SH3BP1, H2AC25, ST18, ATP5MF-PTCD1, ZSCAN20, ARMH1, UCHL1, ZDHHC13, LZIC, TRIM9, ENSG00000286165, RASA4, IFIH1, ARHGEF37, SHB, POGLUT1, NHSL2, MAGI3, DNAJA1, ARHGAP36, SPAST, NMRK1,
SCP2, SLC35A3, SIKE1, VASN, CADM2, ABCB10, ORM1, KIDINS220, ARMCX5-GPRASP2, NUTF2, TEFM, ENSG00000272617, TMEM144, HYLS1, RNF182, TSPAN9, DDX51, FBLN7, ADGRD1, HECW1, HENMT1, ZMYM6, FAF1, TMEM52, HTR1F,
PCDHGA2, KIF20B, LMBRD1, MAP3K11, CLEC4E, TRNAU1AP, RGS7BP, ASCL1, DYNC2H1, NTAQ1, PCDHGB2, EBF1, SUMF2, CNGA1, ENPP2, SNAP91, PSIP1, SPRTN, EOMES, ENSG00000288520, BCHE, ST3GAL5, DCHS1, UTP14C, XAB2,
BCKDHB, GPR21, KCNB2, LPAR1, PRPF6, NKPD1, RFX4, DLK1, SAA2-SAA4, HEATR5A, MSANTD3-TMEFF1, RHOQ, PITPNA, KIF4A, CCN2, NRROS, SCAPER, DSCAM, ST6GALNAC2, ERMP1, KCNK2, ENSG00000289282, KCNG3, TOX, ATP5PF,
PSMB1, CHST8, PRRX1, PCMTD2, ZMAT2, ENSG00000285253, CFAP36, EXOC2, TLCD4-RWDD3, SHF, CD24, SCAMP4, INSRR, SLC27A1, NAMPT, IFNAR2-IL10RB, TTC8, ACAD9, DNM1L, BAG2, COQ7, GET4, MYEF2, POLR2J3, SLC4A10,
TMEM151B, TMEM222, RORB, PXMP4, KANSL1L, PTCHD4, ZC3H12B, SEPT5-GP1BB, NASP, ADH5, DGKE, OLFML1, BLMH, AADAT, SALL4, PROX1, ENSG00000260914, TDRD5, ZFP2, SASH1, TAS2R4, ELAVL2, CLVS2, MANEA, ALOX5,
ATP6V1G2-DDX39B, TBC1D23, NAPEPLD, ACAN, ARHGEF15, WRN, ENSG00000260007, MRPL50, LYSET, FAABTP, PAGR1, KCNA3, MEIS2, A1BG, PACSIN3, WASF3, ANKRD13D, OIP5, SENP2, NKAPL, ENSG00000249967, RAVER2, BOC, IFT81, ING1,
FMR1, MAFK, TBK1, PHACTR1, FAM3C, ADGRL3, HECW2, NYAP2, INCENP, RRP8, TMEM150A, DCDC2, MRPS30, TRIM46, CPNE2, DIAPH3, YPEL2, TBC1D32, NOTCH4, INPP5F, ENSG00000255439, ACOT13, ENSG00000284952, BMP7, ENSG00000289027,
MARVELD1, CHRM3, DYNC1LI1, NCKAP5, ALG13, STAT6, MROH7-TTC4, PLAU, VMA12, ENSG00000284341, GUCY1A2, TTC9, ACSL6, HAPLN1, RASGRP1, ARPP21, LAMA1, RAP2C, KCNRG, NOM1, KIF16B, ENSG00000288564, COX6A2, STAM, KBTBD11-OT1,
EML5, FAM135B, LHFPL6, KIF21A, ASAP3, PRRT4, OSGEPL1, KLHL31, SPHKAP, RAPGEFL1, MORN4, FGA, ENSG00000255330, FASTKD5, SRM, CORO7-PAM16, LHFPL4, EMILIN3, LRRC3, NALF1, BIVM, GFRA1, IFT57, PER2, ZNF286A-TBC1D26,
CCNL2, KCND3, NEUROD6, SENP8, STXBP5L, PSD4, ANKS1B, TTYH1, ELAVL3, PCDHGC5, KCTD8, QTMAN, DNAJC18, TM4SF4, TRPV2, RAB4B-EGLN2, EPCAM, USP32, ENSG00000255872, LDB2, SULF1, RAD51D, KCNT1, MACROD1, SDCCAG8,
PDCD6IP, SNTA1, ADM, SLU7, GALNT16, ENSG00000288550, KL, ZEB2, PCID2, SNX13, STAT4, DCAF4, FHIP1A, MATR3, P2RY14, ENSG00000288683, AFG2A, LRRC24, NRCAM, RPL5, RIMBP3C, UNC45A, CFAP157, SLC16A6, IFRD2,
NHERF4, MAP7, WASHC2A, TMEM163, PRICKLE3, HEXIM1, GRM5, CNTN1, VTI1A, CASP4, GSTA1, ENSG00000290180, HEXB, SFT2D3, ARHGEF19, BARX2, KLHL2, SLC6A14, RASSF4, RPLP0, EFNA5, ADGRG7, CASP2, TCIRG1, SCG3,
SF3B6, GIMAP1, SLC1A2, TERF1, KIF1A, DSG1, ENSG00000289724, MAOA, SSTR1, RNF113A, MCUR1, LMLN, TRIM39, DKK3, LANCL2, SLC49A4, UAP1, CNOT2, CYBRD1, PEX5L, CBX3, CREM, WTIP, RIN2, TCEA3,
EHBP1, GPR37L1, NNAT, PIGH, CSK, COX6A1, SPRED3, ALDH2, ABTB3, KCNH1, AKR7A2, OTUB2, ROBO2, LRP12, TAF5, IRX5, CXXC5, LRIG2, ESRRA, CIB1, HDAC9, AP2A2, PPIG, KDM4C, ENSG00000287694,
MPND, SYT11, BICD1, TET1, CHST10, ASIC2, XRN2, NUP107, SCNN1G, CDK5R2, SIRAL2, SMURF2, RPIA, TMEM198, ARMC9, NAA16, OARD1, NDRG4, ACAT2, CAMTA1, SNURF, TMEM107, PCOLCE, BORCS7, EVI2A,
COL6A3, SNRNP25, HOXA4, PDE3B, DCPH1, PTPRM, XIRP1, NIT2, MANBAL, PPP1R37, RCSD1, GEMIN8, SLC16A14, PCDHGA8, TAC1, JHY, MMP16, BCO2, TAF1, GPRASP2, SLCO4C1, EHHADH, PCYOX1L, TMEM237, CASTOR1,
GJD3, POPDC1, ENSG00000276418, DCTD, ARMCX4, PASK, ENSG00000263809, COPS8, GCNT4, GSTCD, ADGRF5, AGPS, NOVA1, P4HA1, CSTF1, PGA3, CARMIL3, TRA2A, ENSG00000261732, SEMA6C, FAM216A, LRRC2, RGPD4, RPH3A, SLC6A11,
TSPAN2, FHOD3, NDUFV2, RANBP3L, H2BC14, TCAP, CRIP2, PDZRN3, PNPLA7, SKAP2, MAEA, FXYD3, PCDHGA5, STON1-GTF2A1L, HECTD3, STON1, PRRG3, JPH4, BCL11A, ZNF492, SLC4A5, CRIPT, BIN3, DCAF16, PRMT3,
TRABD2A, PDE4D, CRYM, USP20, PTPRO, FNDC4, CASD1, SCRT1, SLC38A4, CASP8, CNKSR2, MLC1, GABRA5, CISD1, RIMS1, CCDC127, ENSG00000173366, NWD2, ZC3H7A, PCSK2, SPARCL1, DTX3L, IPPK, DHX32, AUH,
C19orf12, KHDRBS2, CUL4A, SIAH2, SART3, PCDHB12, NBPF8, NRAP, GGA2, ENSG00000289685, CEP162, VCAM1, ZNF845, ENSG00000261717, KANK1, TMEM229B, DNTTIP1, LEF1, AP2M1, TGIF2-RAB5IF, VWA5A, KIAA1586, TOMM34, FOXQ1, CMSS1,
MEAF6, CAMK2B, RNF103-CHMP3, PCDHGA7, CACNG3, RGS7, KIFAP3, DNAAF9, HSD17B13, HUS1, AKAP5, GPRC5B, PEG3, VSTM2A, PRPSAP2, ENSG00000284461, SIGLEC1, FAU, GLB1L, TUBE1, SLC31A2, GPR85, TFF1, RPL29, ADGRV1,
ENSG00000284969, ABCB6, SLITRK3, EXOC1, DLGAP2, CXorf38, HECA, ENSG00000263020, HAPLN3, FBXO32, C2orf80, NOB1, PCDHA13, CD34, SLC6A20, TYMS, VWDE, PCED1A, NEDD1, SLC17A7, ADAMTS19, LUC7L3, RASD2, PNPLA3, SMAGP,
SLC2A12, DHRS4, GPC4, IL18BP, NLGN4Y, EXOC8, PTGIR, LIPA, NHEJ1, KRT5, PCDHA3, ENSG00000261915, SLC16A12, GALNT5, ENSG00000272442, EED, USP19, ENSG00000284057, TMED3, SCN8A, MAP9, GABRB1, MYT1L, KIF5C, REEP5,
NPLOC4, PEX3, XRCC1, LRRTM2, ENSG00000254536, COL2A1, CLMP, SLC17A9, PPM1E, PIGK, ANAPC16, RGS17, VPS16, CLEC11A, NSL1, ENSG00000258677, DERPC, TMEM131, LEPR, ENSG00000284946, TRIM3, UQCC3, ZFP91-CNTF, KCNK15, HLCS,
LRRC57, PHYHIPL, PODN, PIK3R3, GOPC, SNX30, TFCP2L1, POLDIP2, SYTL5, APBA2, APBB3, EBAG9, ZNF703, GBX2, BACE1, OXNAD1, PDXDC1, USP9Y, PNLIP, ZNF506, CPXM1, ATRX, P2RY12, NRXN3, HAVCR2,
LRRC4, CACNB1, ERMN, ANKRD39, AASDH, RYR1, GAD1, SPTB, EPHB1, TRABD, ATP7A, MIMS1, FAT3, USH1G, ENSG00000254706, SPPL3, SLC6A15, AFP, CWC25, ENSG00000259753, SLC17A4, LDB3, DDO, KCTD12, SMURF1,
VIPR2, EEF1AKMT3, TBC1D10B, LRRC49, RAB19, MAIP1, ADAMTS3, SELENOT, ENSG00000271949, EPHA4, EPB41L4A, RIMBP2, NEIL3, SFMBT2, YDJC, IFT70B, HNRNPUL2-BSCL2, IFT20, ZNF568, SORD, ENSG00000266302, CCSAP, VPS13A, ADARB1, ZP3,
ILF2, ENSG00000272897, RCAN3, TIMM23, ZBTB25, GCC2, CACNA1C, NDUFAF2, GATD1, FBXO2, PLD2, DLX1, ADGRB2, GZF1, RRP7A, HOXC13, ENSG00000291240, ENSG00000261582, ZBTB1, RIOK1, MRAS, ENSG00000257921, GNG7, TMEM91, PDCD2L,
PARP3, JAM3, CMBL, RNASEL, ISL1, ABCF2-H2BK1, ZNF230, CRACDL, SPTLC3, AAMP, ZDHHC17, CACNA1I, CASKIN1, CASP1, ENSG00000261611, ENSG00000256206, DYM, TRIT1, SRPX2, NUDT10, PTGR1, GAS2L1, MMRN1, CALY, SARNP,
PEX39, IL22RA1, ZNF286A, ALG14, SLC20A2, NEFL, GTPBP8, ADK, ATP2B2, TNFSF15, PCDHGA11, PIANP, PCDH11Y, PLEKHB1, STAG1, ARMCX5, INO80B-WBP1, ALG2, ALPK1, CTNNAL1, BEX4, SLC35F1, UTP11, RBM5, UGGT1,
SLC7A8, EIF1AY, DPP6, SELL, RBM43, C1orf115, HINT3, AMER2, GATAD1, TSPEAR, ZNF354A, ANKRD34A, SHQ1, LIMCH1, MYOM2, HDHD5, POLK, CEP170B, APBB1, KCNJ10, MYLK, PRODH, ENSG00000273167, RPS3, CHRM4,
PIK3IP1, STK38, GOLGA7, RNF223, ENSG00000167774, PTGS1, SYT13, ATP11B, SEPHS1, CDK10, AKNA, SYNPR, ANKRD29, TECPR1, STAU2, BTRC, MOXD1, FLVCR1, ENSG00000258653, ZNF879, ENSG00000288699, SLC6A1, ARMCX2, DNAJB11, C19orf25,
CYP46A1, TNFRSF6B, PCDHB16, QNG1, ARPC4-TTLL3, CP, HEPACAM, VIT, SNX10, ARHGAP19, STXBP5, DOCK9, MYOZ2, YPEL5, POLR2I, COX20, SLC12A4, COLEC12, PHLDA3, ATG10, GPR12, ESRRG, NAPG, DUS4L-BCAP29, ENSG00000283580,
BBS2, ENSG00000285779, SORT1, FAM111B, DHRS11, PTPRZ1, NPC1L1, GNAZ, PMP2, CTTNBP2, ASXL3, SFXN3, NUP210L, TTYH2, BTN3A3, BUB1B, FBXO25, TAF4, ZBTB16, PCDHAC2, CORO1B, HIRIP3, YEATS4, BAG5, ZNF514,
LDLRAD4, KCNQ5, DLX5, TRAPPC8, PDK3, DIS3L2, SLC24A2, TAF6L, ABHD18, TMEM183A, CCDC80, ESR2, IDH3G, KLHL4, GPR156, GRIA1, CHCHD5, TAF2, RTEL1-TNFRSF6B, SV2B, STK39, NHERF2, LUM, PCSK1, ZNF518B,
FRMD5, HDX, IDI1, COBL, PECR, MPPED2, TRIM66, EVI2B, SLTM, PLXNA2, INTS15, NRXN2, ABCD2, RTBDN, A2M, CDH23, ENSG00000282034, STXBP2, ZNF575, NEMF, C1GALT1C1, DZIP3, GRK5, UNC5C, CA10,
DES, CELF6, MTM1, FXYD6, GIMAP4, CHLSN, USP49, JTB, CENPQ, PPP2R3A, CIAPIN1, IGF1, FOLR1, MYZAP, ERFL, CORO2A, ESYT2, SERPINI1, ENSG00000264058, TNNC1, EPHX2, ZKSCAN8, IGFBP4, RAPGEF5, TREM2,
INAFM2, ZUP1, SINHCAF, VSTM2L, PCDHA4, PI4K2B, TIGD5, COX7C, DEK, CFAP300, TTC7B, DDHD2, PROKR2, SHISA4, ZBTB46, HTD2, EPYC, MYO15B, ALAD, P4HTM, MCHR1, AHI1, SAMD12, LRCH2, SLC22A5,
PCLO, SLC2A8, AP1AR, C16orf89, PPA2, SNED1, ATP6V0C, MAPT, MCAT, CCDC126, ENSG00000100101, OBSL1, SIM1, CYP7B1, PIP4P1, UFSP1, COASY, ZNF233, CNR2, SLA, ZNF841, ENSG00000271741, VILL, USP35, PPP2R5C,
IER5, BCLAF3, HDGFL3, PCDHA5, COMMD2, SDK2, SNIP1, PPP2R5B, GLRA2, ETAA1, SCRT2, HTR1A, PLA2R1, ENSG00000273734, PNMA6A, MRPL33, TRERF1, DNAAF11, ETS1, LIMK2, DCAF13, TEAD2, MUC6, DNM1, HAUS6,
MAP3K12, TMCC2, DCN, NDUFA8, MCRS1, PRUNE2, PRPF18, CFDP1, NMBR, CCIN, RBFA, SRRM4, IRX3, LCN2, POLA2, ARPC1A, CDH15, SOD2, KTN1, SMS, INKA1, MAOB, RFXANK, LY75, ZNF324B,
TMEM170B, HCRTR2, LYNX1, ALDH3B2, RNF126, B3GALNT2, GINM1, GPN3, BCL6B, PCDHA7, SERPINB1, POC1B, ENSG00000265118, SEMA3G, PYGM, EIF4A1, SLC16A10, FAM20C, GSTM3, RAB32, LGI2, CTRB1, SLC1A3, KCNN3, ENSG00000260371,
SORCS3, DLX6, GSDME, MAP1LC3B2, RAP1A, MRPL45, MSH2, PTPRB, UBE2L3, PELI2, ENSG00000248751, SYT16, REG3A, NIPA2, SMYD4, PWWP2B, MCC, TSFM, TWF2, RBP7, FBXW8, MAPK14, TOR1B, GABRA3, RPS6KA1,
PAX2, ABI3BP, WHR1, GPR52, SLC35D1, IFNB1, SLC5A5, HOXA5, ERCC5, MRPS28, FILIP1L, ZNF141, KLHDC7A, TARS1, CCDC158, PLEKHG1, ACTN2, LMAN1, FNDC1, SEC13, RPL17-C18orf32, RCAN2, ITGB2, WDR35, PGAP3,
NAA80, P3H3, IGSF8, BNIP2, CHCHD4, ARFGAP3, PET117, KLHL27, ENSG00000285000, DNASE1L1, STK36, SYCP2, NCAM2, UPF1, KLHL12, SNRPD2, ENSG00000258830, ENSG00000285854, AK9, PTGIS, CAMK2G, PDE4DIP, ENSG00000257341, FTSJ3, BUB3,
FGB, KIAA0319L, SRGAP2C, HHAT, L1CAM, DOCK10, SLC25A43, MAGI2, CDH18, MTSS1, ENSG00000285791, UBE2QL1, RIMS3, CYLD, ADAM23, PTGDS, SPOUT1, TAPT1, RAC3, SWSAP1, TGDS, ENSG00000272822, KIAA0319, RAD51C, SSTR4,
CHGB, DET1, ATL1, CCPG1, FBXL4, ZNF536, ENSG00000267228, DAPK2, ABHD3, ADGRA1, TMEM130, IRX2, COX7B, MLPH, CCDC92B, RAB6B, ENSG00000267303, ATP2B3, GTF2H1, GSAP, DTX3, AGTPBP1, MPI, EPB41L3, PORCN,
ELAPOR2, APCDD1, WASHC4, OVCH1, NPAS3, PHF24, CSTPP1, PIAS2, PCDHA1, COG4, SMPD2, KLF5, ZDHHC20, REPS2, IL6, RHEBL1, LTBP1, N4BP2, DOK6, SMCO4, SGCB, ENSG00000259522, KRIT1, STX12, ENSG00000285901,
RGS9BP, KDSR, CBR3, ARFIP1, CACFD1, MEIS1, GPC6, ZNF431, LIN54, PIAS3, POTEM, CPNE6, PRPF38A, ENSG00000287856, CCSER2, RNF2, NDUFB1, SLC25A16, ARFIP2, PML, AKIRIN2, TUSC1, DBF4B, FIGNL2, NCAPG,
ENSG00000290315, CBR1, PLCE1, PPL, XK, CPLANE1, HAAO, CNTN3, VPS29, DBR1, ASTN1, TMEM231, VCAN, TRAF1, GJC2, SCRN3, CTH, SCUBE1, NPHP3-ACAD11, RPS6KA2, SDSL, TSPAN13, SRGAP3, ZNF511-PRAP1, FAM174A,
KCNJ2, ELOVL2, TMEM132D, COPS4, SPOCK1, SRFBP1, BPHL, CTXND1, GUSB, CLTA, TRIM69, GPR75, TSPOAP1, KCNA6, RASAL1, GART, TRPM2, PECAM1, DIS3, PELI3, ESR1, ZNF711, HNMT, NUS1, PAXBP1,
HSPA1B, ECI2, IQCJ-SCHIP1, RFX6, MYBL2, ENSG00000250264, NT5DC1, PAX6, RETREG2, GBE1, PODNL1, SGSM1, KAT2A, CHURC1-FNTB, SPON1, TNFRSF11B, FBXO33, PRICKLE2, GYPC, CTBP1, DLC1, ECI1, KATNB1, PCDHGA10, UBE2V2,
LPCAT4, PRKRA, AMH, LXN, SLC6A4, VPS45, BRSK1, RPS6KL1, KIAA1755, TTC39B, KRT17, STAT5B, E2F1, POMGNT1, HSD11B2, GMEB2, ENSG00000285942, TNFRSF19, LTBP3, MNAT1, KLC4, HCLS1, LPIN3, KIF11, RP9,
TIMMDC1, KCNV1, COQ6, STK3, UQCRB, KCNS2, FBXO11, ENSG00000272772, MAP2K6, NOMO3, BLM, SLC26A11, ZNF569, P3H4, SLC12A5, MTNR1A, ENSG00000288698, YPEL3, MME, SLC38A3, MCM8, CAPN1, CLSTN2, LRFN5, FABP5,
ENSG00000273259, GORAB, CCDC120, GP2, TBCCD1, PCDH19, CYP27C1, ITIH5, AMACR, KIAA1958, ZNF221, NOL10, TIMM29, RNF214, DOP1B, SERPINA3, AMOT, BORA, KDM5D, ENSG00000256500, ZDHHC7, SMIM10L2B, GTF3C6, LOXL4, RBM27-POU4F3,
CRACR2A, DCHS2, PTPRE, FBF1, FBXO16, ADHFE1, ENSG00000273025, SCN5A, NUBPL, PPIL3, SERTAD4, ENSG00000249773, SNX18, RAB3C, PEX14, SYN3, CD86, STXBP6, CRLS1, PTGES3, ZNF667, G6PC2, CAB39, MRS2, BCAN,
NBPF1, PLPPR5, FREM2, GABBR1, PFDN4, CNTN4, MAST1, ENC1, HCN2, DIRAS3, HEMK1, SMARCA5, PTPN13, TLN2, CWF19L1, RUNX1T1, EFCAB13, ZC3H11B, RAP2B, WDR5, OLFM3, MAPK10, UBE2J1, DNAL1, ENSG00000288894,
ATP8B1, VDAC3, PLCD1, GFM2, FBXO5, NOTCH2NLB, BRIX1, SYNE2, PALS2, SCN1B, CARNS1, FMN1, IFI6, KLF11, C5orf63, CPLX2, ZNF84, THRAP3, MLIP, SNX14, FXYD7, ENSG00000286192, RASGRF2, APOB, PADI2,
CCDC81, MRPL15, SFXN1, PRDX5, H4C9, G6PC1, RTN4IP1, TMEM65, UBIAD1, SOWAHA, MAN1B1, HAP1, SLC66A1, ST3GAL3, ADCK2, ZMYM1, GBP4, VDAC1, HHIPL1, OBSCN, CDK2, LRRN2, BTG1, VSIG4, SLC6A7,
IL4R, MAP1A, GABRB2, NEB, ZSCAN26, HROB, ESF1, ENSG00000285130, ERCC8, PTPRN, GLRA1, HEATR6, PPFIA3, DGKI, CEP104, UNC50, CASTOR2, ARPC4, H1-2, TRHDE, CIROP, CNDP1, GTF2H3, VDAC2, ADAMTS6,
CDH11, ENSG00000268361, PHF6, H3C8, BBS10, ZFP3, WNT2B, DIO3, MSANTD2, CES3, NOP58, KIAA0408, MINDY1, KIF26B, SFRP1, CDC42, PAPSS1, LRP1B, BDH1, LNX1, FAM76A, LAMP5, TBC1D15, CAMSAP1, PSG2,
COBLL1, NEFM, CDKL2, SLC30A8, ENSG00000282278, JADE2, CILK1, SLC35D3, GAMT, MIA-RAB4B, BCAT2, GABRA2, PLPPR4, ENSG00000288637, ABCB1, CAMLG, ST13, FN3K, CREG2, WDCP, FAH, MAB21L1, ENSG00000283782, SGMS2, SPRY2,
LAMA3, RAB27A, ZNF385D, CACNA1B, HEATR4, MYO7A, SMIM45, SPACA9, CCDC184, KCTD16, HNRNPLL, AGT, MAML3, IKBKE, TWF1, FER, ADAMTS16, GALNT1, GOLGA1, CPEB1, SH3TC2, FBXL17, ZNF610, LRRTM3, ENSG00000289692,
HMCN1, LTBP2, SFMBT1, SHROOM2, FBXW9, WDR7, HMGCLL1, FLT1, TENM3, ABCB8, MID1, GARNL3, IRF2, FANCD2, C2orf81, ENSG00000285839, GRIN2A, HNRNPH3, IMMT, SOBP, LRRFIP2, NUDT15, ST3GAL4, PCDH20, TLR4,
RAB5A, EDN2, NUP43, UXT, TFIP11, PIGO, HCN1, SYTL2, TNXB, NXT2, AOX1, ACBD3, TRIM6, BCL2L2-PABPN1, SHPRH, DSCAML1, RMP64, SNX15, SLC37A2, APH1B, OSBP2, IFT52, ECM1, ZFP37, SLC7A4,
FGFR1OP2, IER3, NEK6, CC2D2A, CHSY3, OSBPL9, H2BC5, ABHD14A-ACY1, NAP1L2, ANK1, SHLD2, RAD17, ZNF587B, TFPI, POLDIP3, CEP192, CLEC14A, VWA8, PDE1B, ZNF641, MBTD1, TTC28, EPDR1, SEZ6L, WNT5A,
YPEL1, LYAR, IFT140, ACACB, PCDH17, SYT5, FPR1, EIF2AK3, CGAS, HMOX2, ZNF280D, C1orf50, CARS1, MFHAS1, PCDHA12, PRDM5, ENSG00000213204, CYTH2, RARS1, ATP1A2, PTCD2, HYAL3, PDE1A, CHRNA5, DIMT1,
PAQR5, RGS19, TMC7, PSD, SNAPC3, GABARAPL2, ATG4C, WSB1, RAB5C, ENSG00000288591, ENSG00000283321, SPEG, TMEM196, UXS1, ZNF511, OTOGL, PLXNA4, H3Y1, TYRO3, NTNG2, GEMIN7, PHF13, MTREX, ZNF583, SRL
